# pre-mRNA cleavage required for polyadenylation (GO:0098789)

Organism: Homo sapiens
Source: miEAA, GO Annotations indirect mature

microRNAs (293):
hsa-let-7a-3p, hsa-let-7a-5p, hsa-let-7b-3p, hsa-let-7b-5p, hsa-let-7c-5p, hsa-let-7e-5p, hsa-let-7f-1-3p, hsa-miR-1-3p, hsa-miR-103a-3p, hsa-miR-10a-3p, hsa-miR-124-3p, hsa-miR-124-5p, hsa-miR-1251-3p, hsa-miR-1252-3p, hsa-miR-1273h-5p, hsa-miR-1275, hsa-miR-1277-5p, hsa-miR-1283, hsa-miR-129-2-3p, hsa-miR-1293, hsa-miR-1296-5p, hsa-miR-1297, hsa-miR-1299, hsa-miR-1301-3p, hsa-miR-1303,
hsa-miR-132-3p, hsa-miR-1322, hsa-miR-136-5p, hsa-miR-140-3p, hsa-miR-141-5p, hsa-miR-148b-3p, hsa-miR-149-3p, hsa-miR-149-5p, hsa-miR-15a-5p, hsa-miR-15b-5p, hsa-miR-16-5p, hsa-miR-17-5p, hsa-miR-183-5p, hsa-miR-187-5p, hsa-miR-18a-3p, hsa-miR-18a-5p, hsa-miR-192-5p, hsa-miR-193a-3p, hsa-miR-193a-5p, hsa-miR-193b-3p, hsa-miR-193b-5p, hsa-miR-195-5p, hsa-miR-197-3p, hsa-miR-19b-3p, hsa-miR-205-3p,
hsa-miR-205-5p, hsa-miR-206, hsa-miR-20a-5p, hsa-miR-214-3p, hsa-miR-215-5p, hsa-miR-218-5p, hsa-miR-221-3p, hsa-miR-222-3p, hsa-miR-224-5p, hsa-miR-23b-3p, hsa-miR-24-3p, hsa-miR-2467-3p, hsa-miR-2681-5p, hsa-miR-26a-5p, hsa-miR-26b-5p, hsa-miR-27a-3p, hsa-miR-27b-3p, hsa-miR-300, hsa-miR-30a-5p, hsa-miR-30b-3p, hsa-miR-30c-1-3p, hsa-miR-30c-2-3p, hsa-miR-31-3p, hsa-miR-3122, hsa-miR-3156-3p,
hsa-miR-3161, hsa-miR-3163, hsa-miR-3170, hsa-miR-3175, hsa-miR-3185, hsa-miR-3189-5p, hsa-miR-3194-3p, hsa-miR-320a-3p, hsa-miR-324-5p, hsa-miR-328-5p, hsa-miR-329-3p, hsa-miR-331-3p, hsa-miR-342-3p, hsa-miR-342-5p, hsa-miR-34a-5p, hsa-miR-3613-3p, hsa-miR-3616-5p, hsa-miR-3619-5p, hsa-miR-362-3p, hsa-miR-3646, hsa-miR-3662, hsa-miR-3668, hsa-miR-3672, hsa-miR-3674, hsa-miR-3689a-3p,
hsa-miR-3689a-5p, hsa-miR-3689b-3p, hsa-miR-3689b-5p, hsa-miR-3689c, hsa-miR-3689d, hsa-miR-3689e, hsa-miR-3689f, hsa-miR-374b-3p, hsa-miR-375-3p, hsa-miR-376a-2-5p, hsa-miR-378a-3p, hsa-miR-381-3p, hsa-miR-383-3p, hsa-miR-3912-3p, hsa-miR-3913-5p, hsa-miR-3935, hsa-miR-3937, hsa-miR-3941, hsa-miR-3960, hsa-miR-3973, hsa-miR-424-5p, hsa-miR-4282, hsa-miR-4284, hsa-miR-4285, hsa-miR-4301,
hsa-miR-431-5p, hsa-miR-4323, hsa-miR-4423-5p, hsa-miR-4436b-3p, hsa-miR-4447, hsa-miR-4450, hsa-miR-4465, hsa-miR-4467, hsa-miR-4472, hsa-miR-4479, hsa-miR-4480, hsa-miR-4483, hsa-miR-450a-1-3p, hsa-miR-4511, hsa-miR-4519, hsa-miR-4525, hsa-miR-454-5p, hsa-miR-4635, hsa-miR-4643, hsa-miR-4651, hsa-miR-466, hsa-miR-4664-5p, hsa-miR-4665-5p, hsa-miR-4666a-3p, hsa-miR-4668-3p,
hsa-miR-4672, hsa-miR-4690-3p, hsa-miR-4695-5p, hsa-miR-4698, hsa-miR-4723-5p, hsa-miR-4728-5p, hsa-miR-4729, hsa-miR-4732-5p, hsa-miR-4738-3p, hsa-miR-4767, hsa-miR-4773, hsa-miR-4781-3p, hsa-miR-4789-3p, hsa-miR-4795-5p, hsa-miR-483-5p, hsa-miR-484, hsa-miR-491-5p, hsa-miR-497-5p, hsa-miR-498-5p, hsa-miR-5003-3p, hsa-miR-5008-5p, hsa-miR-5010-5p, hsa-miR-503-5p, hsa-miR-5089-3p, hsa-miR-510-3p,
hsa-miR-513a-5p, hsa-miR-515-5p, hsa-miR-519e-5p, hsa-miR-520g-3p, hsa-miR-520h, hsa-miR-532-5p, hsa-miR-539-5p, hsa-miR-548ae-3p, hsa-miR-548ah-3p, hsa-miR-548aj-3p, hsa-miR-548am-3p, hsa-miR-548aq-3p, hsa-miR-548as-3p, hsa-miR-548b-3p, hsa-miR-548c-3p, hsa-miR-548j-3p, hsa-miR-548v, hsa-miR-548x-3p, hsa-miR-5572, hsa-miR-5581-3p, hsa-miR-5582-3p, hsa-miR-5585-3p, hsa-miR-561-3p, hsa-miR-5682, hsa-miR-5685,
hsa-miR-5689, hsa-miR-5693, hsa-miR-5698, hsa-miR-570-3p, hsa-miR-573, hsa-miR-577, hsa-miR-585-5p, hsa-miR-603, hsa-miR-605-5p, hsa-miR-607, hsa-miR-608, hsa-miR-6128, hsa-miR-613, hsa-miR-6134, hsa-miR-615-3p, hsa-miR-6165, hsa-miR-625-5p, hsa-miR-627-3p, hsa-miR-6501-5p, hsa-miR-6505-5p, hsa-miR-6513-5p, hsa-miR-655-5p, hsa-miR-6731-5p, hsa-miR-6737-5p, hsa-miR-6747-5p,
hsa-miR-6751-5p, hsa-miR-6756-5p, hsa-miR-6759-3p, hsa-miR-6766-5p, hsa-miR-6779-5p, hsa-miR-6780a-5p, hsa-miR-6785-5p, hsa-miR-6788-5p, hsa-miR-6792-5p, hsa-miR-6795-5p, hsa-miR-6796-3p, hsa-miR-6799-5p, hsa-miR-6803-5p, hsa-miR-6804-5p, hsa-miR-6812-5p, hsa-miR-6819-5p, hsa-miR-6822-3p, hsa-miR-6832-5p, hsa-miR-6838-5p, hsa-miR-6851-5p, hsa-miR-6855-5p, hsa-miR-6857-5p, hsa-miR-6864-3p, hsa-miR-6866-5p, hsa-miR-6868-3p,
hsa-miR-6870-5p, hsa-miR-6872-3p, hsa-miR-6883-3p, hsa-miR-6883-5p, hsa-miR-6885-5p, hsa-miR-6887-5p, hsa-miR-6890-5p, hsa-miR-7-1-3p, hsa-miR-7-2-3p, hsa-miR-7106-5p, hsa-miR-7109-5p, hsa-miR-7111-5p, hsa-miR-7161-3p, hsa-miR-744-3p, hsa-miR-760, hsa-miR-761, hsa-miR-765, hsa-miR-7847-3p, hsa-miR-7852-3p, hsa-miR-7977, hsa-miR-8057, hsa-miR-8063, hsa-miR-8066, hsa-miR-8072, hsa-miR-8084,
hsa-miR-8085, hsa-miR-8089, hsa-miR-8485, hsa-miR-873-3p, hsa-miR-873-5p, hsa-miR-875-3p, hsa-miR-877-5p, hsa-miR-887-5p, hsa-miR-889-3p, hsa-miR-922, hsa-miR-92a-1-5p, hsa-miR-92a-2-5p, hsa-miR-92a-3p, hsa-miR-93-3p, hsa-miR-93-5p, hsa-miR-98-3p, hsa-miR-99a-3p, hsa-miR-99b-3p
